# myxoid liposarcoma

Organism: Rattus norvegicus
Source: Alliance of Genome Resources disease annotations
Evidence codes: IEA electronic annotation

A liposarcoma that is characterized by the presence of a hypocellular spindle cell proliferation set in a myxoid background and has material basis in chromosomal translocations.

Associated genes (1):
- Ddit3 (DNA-damage inducible transcript 3): implicated via orthology, IEA based on DDIT3 (Hsa)

Identifier: DOID:5363
Synonyms: myxoid/round cell liposarcoma; myxoid liposarcomas
Parent terms: is a liposarcoma
